arcade cell(WBbt:0005793)
Caenorhabditis elegans, WormEnrichr library Anatomic Associations WormBase 2018

Set type: genes associated with an anatomical structure

Genes (38):
nas-25 M176.4 srp-1 apl-1 grl-14 mir-53 wrt-10 inx-5 unc-9 cdh-3 sox-2 mir-51 inx-9 inx-12 grl-4 grl-26 wrk-1 pnc-1 nas-1 igcm-3 selt-1.1 igcm-1 efn-2 inx-3 inx-11
pqn-73 bus-18 pha-4 ten-1 grd-5 spsb-1 let-23 toh-1 mir-52 grl-27 ajm-1 nas-7 nas-37
